Organism: Homo sapiens
Source: miEAA, GO Annotations indirect mature (part 1 of 2)

microRNAs (2365):
hsa-let-7a-2-3p, hsa-let-7a-3p, hsa-let-7a-5p, hsa-let-7b-3p, hsa-let-7b-5p, hsa-let-7c-3p, hsa-let-7c-5p, hsa-let-7d-3p, hsa-let-7d-5p, hsa-let-7e-3p, hsa-let-7e-5p, hsa-let-7f-1-3p, hsa-let-7f-2-3p, hsa-let-7f-5p, hsa-let-7g-3p, hsa-let-7g-5p, hsa-let-7i-5p, hsa-miR-1-3p, hsa-miR-1-5p, hsa-miR-100-3p, hsa-miR-100-5p, hsa-miR-101-3p, hsa-miR-101-5p, hsa-miR-103a-2-5p, hsa-miR-103a-3p,
hsa-miR-103b, hsa-miR-105-5p, hsa-miR-106a-3p, hsa-miR-106a-5p, hsa-miR-106b-3p, hsa-miR-106b-5p, hsa-miR-107, hsa-miR-10a-3p, hsa-miR-10a-5p, hsa-miR-10b-3p, hsa-miR-10b-5p, hsa-miR-1178-3p, hsa-miR-1178-5p, hsa-miR-1179, hsa-miR-1180-5p, hsa-miR-1181, hsa-miR-1182, hsa-miR-1183, hsa-miR-1184, hsa-miR-1185-1-3p, hsa-miR-1185-2-3p, hsa-miR-1185-5p, hsa-miR-1193, hsa-miR-1197, hsa-miR-1199-3p,
hsa-miR-1199-5p, hsa-miR-1200, hsa-miR-1202, hsa-miR-1205, hsa-miR-1206, hsa-miR-1207-3p, hsa-miR-1207-5p, hsa-miR-1208, hsa-miR-122-5p, hsa-miR-1224-3p, hsa-miR-1224-5p, hsa-miR-1225-3p, hsa-miR-1225-5p, hsa-miR-1226-3p, hsa-miR-1226-5p, hsa-miR-1227-3p, hsa-miR-1227-5p, hsa-miR-1228-3p, hsa-miR-1228-5p, hsa-miR-1229-3p, hsa-miR-1229-5p, hsa-miR-122b-3p, hsa-miR-122b-5p, hsa-miR-1231, hsa-miR-1233-3p,
hsa-miR-1233-5p, hsa-miR-1234-3p, hsa-miR-1236-3p, hsa-miR-1237-3p, hsa-miR-1237-5p, hsa-miR-1238-3p, hsa-miR-1238-5p, hsa-miR-124-3p, hsa-miR-124-5p, hsa-miR-1244, hsa-miR-1245a, hsa-miR-1245b-3p, hsa-miR-1245b-5p, hsa-miR-1246, hsa-miR-1247-3p, hsa-miR-1248, hsa-miR-1249-5p, hsa-miR-1250-3p, hsa-miR-1251-3p, hsa-miR-1251-5p, hsa-miR-1252-3p, hsa-miR-1252-5p, hsa-miR-1253, hsa-miR-1255a, hsa-miR-1255b-2-3p,
hsa-miR-1255b-5p, hsa-miR-1256, hsa-miR-1257, hsa-miR-1258, hsa-miR-125a-3p, hsa-miR-125a-5p, hsa-miR-125b-1-3p, hsa-miR-125b-2-3p, hsa-miR-125b-5p, hsa-miR-126-3p, hsa-miR-126-5p, hsa-miR-1260a, hsa-miR-1260b, hsa-miR-1261, hsa-miR-1262, hsa-miR-1263, hsa-miR-1264, hsa-miR-1266-3p, hsa-miR-1266-5p, hsa-miR-1267, hsa-miR-1268a, hsa-miR-1269a, hsa-miR-1269b, hsa-miR-127-3p, hsa-miR-127-5p,
hsa-miR-1270, hsa-miR-1271-3p, hsa-miR-1271-5p, hsa-miR-1272, hsa-miR-1273c, hsa-miR-1273h-3p, hsa-miR-1273h-5p, hsa-miR-1275, hsa-miR-1276, hsa-miR-1277-3p, hsa-miR-1277-5p, hsa-miR-1278, hsa-miR-1279, hsa-miR-128-1-5p, hsa-miR-128-2-5p, hsa-miR-128-3p, hsa-miR-1281, hsa-miR-1283, hsa-miR-1284, hsa-miR-1285-3p, hsa-miR-1285-5p, hsa-miR-1286, hsa-miR-1287-3p, hsa-miR-1287-5p, hsa-miR-1288-3p,
hsa-miR-1288-5p, hsa-miR-1289, hsa-miR-129-1-3p, hsa-miR-129-2-3p, hsa-miR-129-5p, hsa-miR-1290, hsa-miR-1291, hsa-miR-1292-3p, hsa-miR-1292-5p, hsa-miR-1293, hsa-miR-1294, hsa-miR-1295b-3p, hsa-miR-1295b-5p, hsa-miR-1296-3p, hsa-miR-1296-5p, hsa-miR-1297, hsa-miR-1298-3p, hsa-miR-1299, hsa-miR-1301-3p, hsa-miR-1302, hsa-miR-1303, hsa-miR-1304-3p, hsa-miR-1304-5p, hsa-miR-1305, hsa-miR-1306-5p,
hsa-miR-1307-3p, hsa-miR-130a-3p, hsa-miR-130a-5p, hsa-miR-130b-3p, hsa-miR-130b-5p, hsa-miR-132-3p, hsa-miR-132-5p, hsa-miR-1321, hsa-miR-1322, hsa-miR-1323, hsa-miR-1324, hsa-miR-133a-3p, hsa-miR-133a-5p, hsa-miR-133b, hsa-miR-134-3p, hsa-miR-134-5p, hsa-miR-1343-3p, hsa-miR-1343-5p, hsa-miR-135a-3p, hsa-miR-135a-5p, hsa-miR-135b-3p, hsa-miR-135b-5p, hsa-miR-136-3p, hsa-miR-136-5p, hsa-miR-137-3p,
hsa-miR-138-1-3p, hsa-miR-138-2-3p, hsa-miR-138-5p, hsa-miR-139-3p, hsa-miR-139-5p, hsa-miR-140-3p, hsa-miR-140-5p, hsa-miR-141-3p, hsa-miR-141-5p, hsa-miR-142-3p, hsa-miR-142-5p, hsa-miR-143-3p, hsa-miR-143-5p, hsa-miR-144-3p, hsa-miR-144-5p, hsa-miR-145-3p, hsa-miR-145-5p, hsa-miR-1468-3p, hsa-miR-146a-3p, hsa-miR-146a-5p, hsa-miR-146b-5p, hsa-miR-1470, hsa-miR-147a, hsa-miR-147b-3p, hsa-miR-148a-3p,
hsa-miR-148a-5p, hsa-miR-148b-3p, hsa-miR-148b-5p, hsa-miR-149-3p, hsa-miR-149-5p, hsa-miR-150-3p, hsa-miR-150-5p, hsa-miR-151a-3p, hsa-miR-151a-5p, hsa-miR-151b, hsa-miR-152-3p, hsa-miR-152-5p, hsa-miR-153-3p, hsa-miR-153-5p, hsa-miR-1537-3p, hsa-miR-1537-5p, hsa-miR-1538, hsa-miR-1539, hsa-miR-154-3p, hsa-miR-154-5p, hsa-miR-155-3p, hsa-miR-155-5p, hsa-miR-1587, hsa-miR-15a-3p, hsa-miR-15a-5p,
hsa-miR-15b-3p, hsa-miR-15b-5p, hsa-miR-16-1-3p, hsa-miR-16-2-3p, hsa-miR-16-5p, hsa-miR-17-3p, hsa-miR-17-5p, hsa-miR-181a-2-3p, hsa-miR-181a-3p, hsa-miR-181a-5p, hsa-miR-181b-2-3p, hsa-miR-181b-3p, hsa-miR-181b-5p, hsa-miR-181c-5p, hsa-miR-181d-3p, hsa-miR-181d-5p, hsa-miR-182-3p, hsa-miR-182-5p, hsa-miR-1825, hsa-miR-1827, hsa-miR-183-3p, hsa-miR-183-5p, hsa-miR-184, hsa-miR-185-3p, hsa-miR-185-5p,
hsa-miR-186-3p, hsa-miR-186-5p, hsa-miR-187-3p, hsa-miR-187-5p, hsa-miR-188-3p, hsa-miR-188-5p, hsa-miR-18a-3p, hsa-miR-18a-5p, hsa-miR-18b-3p, hsa-miR-18b-5p, hsa-miR-1908-3p, hsa-miR-1908-5p, hsa-miR-1909-3p, hsa-miR-1909-5p, hsa-miR-190a-3p, hsa-miR-190a-5p, hsa-miR-190b-5p, hsa-miR-191-5p, hsa-miR-1910-3p, hsa-miR-1910-5p, hsa-miR-1911-3p, hsa-miR-1911-5p, hsa-miR-1912-3p, hsa-miR-1913, hsa-miR-1914-3p,
hsa-miR-1914-5p, hsa-miR-1915-3p, hsa-miR-1915-5p, hsa-miR-192-3p, hsa-miR-192-5p, hsa-miR-193a-3p, hsa-miR-193a-5p, hsa-miR-193b-3p, hsa-miR-193b-5p, hsa-miR-194-3p, hsa-miR-194-5p, hsa-miR-195-3p, hsa-miR-195-5p, hsa-miR-196a-3p, hsa-miR-196a-5p, hsa-miR-196b-3p, hsa-miR-196b-5p, hsa-miR-197-3p, hsa-miR-197-5p, hsa-miR-1972, hsa-miR-1976, hsa-miR-198, hsa-miR-199a-3p, hsa-miR-199a-5p, hsa-miR-199b-3p,
hsa-miR-199b-5p, hsa-miR-19a-3p, hsa-miR-19a-5p, hsa-miR-19b-1-5p, hsa-miR-19b-2-5p, hsa-miR-19b-3p, hsa-miR-200a-3p, hsa-miR-200a-5p, hsa-miR-200b-3p, hsa-miR-200b-5p, hsa-miR-200c-3p, hsa-miR-202-3p, hsa-miR-202-5p, hsa-miR-203a-3p, hsa-miR-203a-5p, hsa-miR-203b-3p, hsa-miR-203b-5p, hsa-miR-204-3p, hsa-miR-204-5p, hsa-miR-205-3p, hsa-miR-205-5p, hsa-miR-2052, hsa-miR-2053, hsa-miR-2054, hsa-miR-206,
hsa-miR-208a-3p, hsa-miR-208a-5p, hsa-miR-208b-3p, hsa-miR-208b-5p, hsa-miR-20a-3p, hsa-miR-20a-5p, hsa-miR-20b-3p, hsa-miR-20b-5p, hsa-miR-21-3p, hsa-miR-21-5p, hsa-miR-210-3p, hsa-miR-210-5p, hsa-miR-211-3p, hsa-miR-211-5p, hsa-miR-2110, hsa-miR-2113, hsa-miR-2114-3p, hsa-miR-2114-5p, hsa-miR-2115-3p, hsa-miR-2115-5p, hsa-miR-2116-3p, hsa-miR-2116-5p, hsa-miR-2117, hsa-miR-212-3p, hsa-miR-212-5p,
hsa-miR-214-3p, hsa-miR-214-5p, hsa-miR-215-3p, hsa-miR-215-5p, hsa-miR-216a-3p, hsa-miR-216a-5p, hsa-miR-216b-3p, hsa-miR-216b-5p, hsa-miR-217-5p, hsa-miR-218-1-3p, hsa-miR-218-2-3p, hsa-miR-218-5p, hsa-miR-219a-1-3p, hsa-miR-219a-2-3p, hsa-miR-219a-5p, hsa-miR-219b-3p, hsa-miR-219b-5p, hsa-miR-22-3p, hsa-miR-22-5p, hsa-miR-221-3p, hsa-miR-221-5p, hsa-miR-222-3p, hsa-miR-222-5p, hsa-miR-223-3p, hsa-miR-223-5p,
hsa-miR-224-3p, hsa-miR-224-5p, hsa-miR-2276-3p, hsa-miR-2276-5p, hsa-miR-2277-3p, hsa-miR-2277-5p, hsa-miR-2278, hsa-miR-2355-3p, hsa-miR-2355-5p, hsa-miR-2392, hsa-miR-23a-3p, hsa-miR-23a-5p, hsa-miR-23b-3p, hsa-miR-23b-5p, hsa-miR-23c, hsa-miR-24-1-5p, hsa-miR-24-3p, hsa-miR-2467-3p, hsa-miR-2467-5p, hsa-miR-25-3p, hsa-miR-25-5p, hsa-miR-2681-3p, hsa-miR-2681-5p, hsa-miR-2682-3p, hsa-miR-2682-5p,
hsa-miR-26a-1-3p, hsa-miR-26a-2-3p, hsa-miR-26a-5p, hsa-miR-26b-3p, hsa-miR-26b-5p, hsa-miR-27a-3p, hsa-miR-27a-5p, hsa-miR-27b-3p, hsa-miR-27b-5p, hsa-miR-28-3p, hsa-miR-28-5p, hsa-miR-2861, hsa-miR-2909, hsa-miR-296-3p, hsa-miR-296-5p, hsa-miR-297, hsa-miR-298, hsa-miR-299-3p, hsa-miR-299-5p, hsa-miR-29a-3p, hsa-miR-29a-5p, hsa-miR-29b-1-5p, hsa-miR-29b-2-5p, hsa-miR-29b-3p, hsa-miR-29c-3p,
hsa-miR-29c-5p, hsa-miR-300, hsa-miR-301a-3p, hsa-miR-301a-5p, hsa-miR-301b-3p, hsa-miR-301b-5p, hsa-miR-302a-3p, hsa-miR-302a-5p, hsa-miR-302b-3p, hsa-miR-302b-5p, hsa-miR-302c-3p, hsa-miR-302c-5p, hsa-miR-302d-3p, hsa-miR-302d-5p, hsa-miR-302e, hsa-miR-302f, hsa-miR-3064-3p, hsa-miR-3064-5p, hsa-miR-3065-5p, hsa-miR-3074-5p, hsa-miR-30a-3p, hsa-miR-30a-5p, hsa-miR-30b-3p, hsa-miR-30b-5p, hsa-miR-30c-1-3p,
hsa-miR-30c-2-3p, hsa-miR-30c-5p, hsa-miR-30d-3p, hsa-miR-30d-5p, hsa-miR-30e-3p, hsa-miR-30e-5p, hsa-miR-31-3p, hsa-miR-31-5p, hsa-miR-3115, hsa-miR-3116, hsa-miR-3117-3p, hsa-miR-3117-5p, hsa-miR-3118, hsa-miR-3119, hsa-miR-3120-3p, hsa-miR-3120-5p, hsa-miR-3121-3p, hsa-miR-3121-5p, hsa-miR-3122, hsa-miR-3123, hsa-miR-3124-3p, hsa-miR-3125, hsa-miR-3126-3p, hsa-miR-3126-5p, hsa-miR-3127-3p,
hsa-miR-3128, hsa-miR-3129-3p, hsa-miR-3129-5p, hsa-miR-3130-3p, hsa-miR-3130-5p, hsa-miR-3131, hsa-miR-3132, hsa-miR-3133, hsa-miR-3134, hsa-miR-3135a, hsa-miR-3135b, hsa-miR-3136-3p, hsa-miR-3136-5p, hsa-miR-3137, hsa-miR-3139, hsa-miR-3140-3p, hsa-miR-3140-5p, hsa-miR-3141, hsa-miR-3142, hsa-miR-3143, hsa-miR-3144-3p, hsa-miR-3144-5p, hsa-miR-3145-3p, hsa-miR-3145-5p, hsa-miR-3147,
hsa-miR-3148, hsa-miR-3149, hsa-miR-3150a-3p, hsa-miR-3150a-5p, hsa-miR-3150b-3p, hsa-miR-3150b-5p, hsa-miR-3151-3p, hsa-miR-3152-3p, hsa-miR-3152-5p, hsa-miR-3153, hsa-miR-3154, hsa-miR-3155a, hsa-miR-3155b, hsa-miR-3156-3p, hsa-miR-3156-5p, hsa-miR-3157-3p, hsa-miR-3157-5p, hsa-miR-3158-3p, hsa-miR-3158-5p, hsa-miR-3159, hsa-miR-3160-3p, hsa-miR-3160-5p, hsa-miR-3161, hsa-miR-3162-3p, hsa-miR-3162-5p,
hsa-miR-3163, hsa-miR-3165, hsa-miR-3166, hsa-miR-3167, hsa-miR-3168, hsa-miR-3169, hsa-miR-3170, hsa-miR-3171, hsa-miR-3173-3p, hsa-miR-3173-5p, hsa-miR-3174, hsa-miR-3175, hsa-miR-3176, hsa-miR-3177-3p, hsa-miR-3177-5p, hsa-miR-3178, hsa-miR-3179, hsa-miR-3180, hsa-miR-3180-3p, hsa-miR-3180-5p, hsa-miR-3183, hsa-miR-3184-3p, hsa-miR-3184-5p, hsa-miR-3185, hsa-miR-3187-3p,
hsa-miR-3187-5p, hsa-miR-3188, hsa-miR-3189-3p, hsa-miR-3189-5p, hsa-miR-3190-3p, hsa-miR-3190-5p, hsa-miR-3191-3p, hsa-miR-3191-5p, hsa-miR-3192-3p, hsa-miR-3192-5p, hsa-miR-3194-3p, hsa-miR-3194-5p, hsa-miR-3195, hsa-miR-3196, hsa-miR-3198, hsa-miR-3199, hsa-miR-32-3p, hsa-miR-32-5p, hsa-miR-3200-3p, hsa-miR-3200-5p, hsa-miR-3201, hsa-miR-3202, hsa-miR-320a-3p, hsa-miR-320b, hsa-miR-320c,
hsa-miR-320d, hsa-miR-320e, hsa-miR-323a-3p, hsa-miR-323a-5p, hsa-miR-323b-3p, hsa-miR-324-3p, hsa-miR-324-5p, hsa-miR-325, hsa-miR-326, hsa-miR-328-3p, hsa-miR-328-5p, hsa-miR-329-3p, hsa-miR-329-5p, hsa-miR-330-3p, hsa-miR-330-5p, hsa-miR-331-3p, hsa-miR-331-5p, hsa-miR-335-3p, hsa-miR-335-5p, hsa-miR-337-3p, hsa-miR-338-3p, hsa-miR-338-5p, hsa-miR-339-5p, hsa-miR-33a-3p, hsa-miR-33a-5p,
hsa-miR-33b-3p, hsa-miR-33b-5p, hsa-miR-340-3p, hsa-miR-340-5p, hsa-miR-342-3p, hsa-miR-342-5p, hsa-miR-345-3p, hsa-miR-345-5p, hsa-miR-346, hsa-miR-34a-3p, hsa-miR-34a-5p, hsa-miR-34b-3p, hsa-miR-34b-5p, hsa-miR-34c-3p, hsa-miR-34c-5p, hsa-miR-3529-3p, hsa-miR-3529-5p, hsa-miR-3605-3p, hsa-miR-3605-5p, hsa-miR-3606-3p, hsa-miR-3606-5p, hsa-miR-3609, hsa-miR-361-3p, hsa-miR-361-5p, hsa-miR-3611,
hsa-miR-3612, hsa-miR-3613-3p, hsa-miR-3613-5p, hsa-miR-3614-3p, hsa-miR-3614-5p, hsa-miR-3615, hsa-miR-3616-3p, hsa-miR-3616-5p, hsa-miR-3617-3p, hsa-miR-3617-5p, hsa-miR-3618, hsa-miR-3619-5p, hsa-miR-362-3p, hsa-miR-362-5p, hsa-miR-3620-3p, hsa-miR-3620-5p, hsa-miR-3621, hsa-miR-3622a-3p, hsa-miR-3622a-5p, hsa-miR-3622b-3p, hsa-miR-3622b-5p, hsa-miR-363-3p, hsa-miR-363-5p, hsa-miR-3646, hsa-miR-3648,
hsa-miR-3649, hsa-miR-3650, hsa-miR-3651, hsa-miR-3652, hsa-miR-3654, hsa-miR-3657, hsa-miR-3658, hsa-miR-3659, hsa-miR-365a-3p, hsa-miR-365a-5p, hsa-miR-365b-3p, hsa-miR-365b-5p, hsa-miR-3660, hsa-miR-3661, hsa-miR-3662, hsa-miR-3663-5p, hsa-miR-3664-3p, hsa-miR-3664-5p, hsa-miR-3665, hsa-miR-3666, hsa-miR-3667-3p, hsa-miR-3667-5p, hsa-miR-3668, hsa-miR-367-3p, hsa-miR-367-5p,
hsa-miR-3670, hsa-miR-3671, hsa-miR-3672, hsa-miR-3674, hsa-miR-3675-3p, hsa-miR-3675-5p, hsa-miR-3677-5p, hsa-miR-3678-3p, hsa-miR-3679-3p, hsa-miR-3679-5p, hsa-miR-3680-3p, hsa-miR-3680-5p, hsa-miR-3681-3p, hsa-miR-3681-5p, hsa-miR-3682-3p, hsa-miR-3683, hsa-miR-3684, hsa-miR-3685, hsa-miR-3686, hsa-miR-3688-3p, hsa-miR-3688-5p, hsa-miR-3689a-3p, hsa-miR-3689a-5p, hsa-miR-3689b-3p, hsa-miR-3689b-5p,
hsa-miR-3689c, hsa-miR-3689d, hsa-miR-3689e, hsa-miR-3689f, hsa-miR-369-3p, hsa-miR-369-5p, hsa-miR-3690, hsa-miR-3691-3p, hsa-miR-3691-5p, hsa-miR-3692-3p, hsa-miR-3692-5p, hsa-miR-370-3p, hsa-miR-370-5p, hsa-miR-3714, hsa-miR-371a-3p, hsa-miR-371a-5p, hsa-miR-371b-3p, hsa-miR-371b-5p, hsa-miR-372-3p, hsa-miR-372-5p, hsa-miR-373-3p, hsa-miR-373-5p, hsa-miR-374a-3p, hsa-miR-374a-5p, hsa-miR-374b-3p,
hsa-miR-374b-5p, hsa-miR-374c-3p, hsa-miR-374c-5p, hsa-miR-375-3p, hsa-miR-376a-3p, hsa-miR-376a-5p, hsa-miR-376b-3p, hsa-miR-376b-5p, hsa-miR-376c-3p, hsa-miR-376c-5p, hsa-miR-377-3p, hsa-miR-377-5p, hsa-miR-378a-3p, hsa-miR-378a-5p, hsa-miR-378b, hsa-miR-378c, hsa-miR-378d, hsa-miR-378e, hsa-miR-378f, hsa-miR-378g, hsa-miR-378h, hsa-miR-378i, hsa-miR-378j, hsa-miR-379-3p, hsa-miR-379-5p,
hsa-miR-380-3p, hsa-miR-380-5p, hsa-miR-381-3p, hsa-miR-381-5p, hsa-miR-382-3p, hsa-miR-382-5p, hsa-miR-383-3p, hsa-miR-383-5p, hsa-miR-384, hsa-miR-3908, hsa-miR-3909, hsa-miR-3910, hsa-miR-3911, hsa-miR-3912-5p, hsa-miR-3913-3p, hsa-miR-3913-5p, hsa-miR-3914, hsa-miR-3915, hsa-miR-3916, hsa-miR-3918, hsa-miR-3919, hsa-miR-3920, hsa-miR-3921, hsa-miR-3922-3p, hsa-miR-3922-5p,
hsa-miR-3923, hsa-miR-3924, hsa-miR-3925-3p, hsa-miR-3925-5p, hsa-miR-3926, hsa-miR-3927-3p, hsa-miR-3927-5p, hsa-miR-3928-3p, hsa-miR-3928-5p, hsa-miR-3929, hsa-miR-3934-3p, hsa-miR-3934-5p, hsa-miR-3936, hsa-miR-3937, hsa-miR-3938, hsa-miR-3939, hsa-miR-3940-3p, hsa-miR-3940-5p, hsa-miR-3941, hsa-miR-3942-3p, hsa-miR-3942-5p, hsa-miR-3943, hsa-miR-3944-5p, hsa-miR-3945, hsa-miR-3960,
hsa-miR-3972, hsa-miR-3973, hsa-miR-3974, hsa-miR-3975, hsa-miR-3976, hsa-miR-3977, hsa-miR-3978, hsa-miR-409-3p, hsa-miR-410-3p, hsa-miR-410-5p, hsa-miR-411-3p, hsa-miR-411-5p, hsa-miR-412-3p, hsa-miR-421, hsa-miR-422a, hsa-miR-423-3p, hsa-miR-423-5p, hsa-miR-424-3p, hsa-miR-424-5p, hsa-miR-425-3p, hsa-miR-425-5p, hsa-miR-4251, hsa-miR-4252, hsa-miR-4253, hsa-miR-4254,
hsa-miR-4255, hsa-miR-4257, hsa-miR-4258, hsa-miR-4259, hsa-miR-4260, hsa-miR-4261, hsa-miR-4262, hsa-miR-4263, hsa-miR-4264, hsa-miR-4265, hsa-miR-4266, hsa-miR-4267, hsa-miR-4268, hsa-miR-4269, hsa-miR-4270, hsa-miR-4271, hsa-miR-4272, hsa-miR-4273, hsa-miR-4274, hsa-miR-4275, hsa-miR-4276, hsa-miR-4277, hsa-miR-4278, hsa-miR-4279, hsa-miR-4280,
hsa-miR-4282, hsa-miR-4283, hsa-miR-4284, hsa-miR-4286, hsa-miR-4287, hsa-miR-4288, hsa-miR-4289, hsa-miR-429, hsa-miR-4290, hsa-miR-4291, hsa-miR-4292, hsa-miR-4293, hsa-miR-4294, hsa-miR-4295, hsa-miR-4296, hsa-miR-4297, hsa-miR-4298, hsa-miR-4300, hsa-miR-4301, hsa-miR-4302, hsa-miR-4303, hsa-miR-4304, hsa-miR-4306, hsa-miR-4307, hsa-miR-4308,
hsa-miR-4309, hsa-miR-431-5p, hsa-miR-4310, hsa-miR-4311, hsa-miR-4312, hsa-miR-4313, hsa-miR-4314, hsa-miR-4315, hsa-miR-4316, hsa-miR-4318, hsa-miR-4319, hsa-miR-432-3p, hsa-miR-432-5p, hsa-miR-4320, hsa-miR-4322, hsa-miR-4323, hsa-miR-4324, hsa-miR-4325, hsa-miR-4326, hsa-miR-4327, hsa-miR-4328, hsa-miR-4329, hsa-miR-433-3p, hsa-miR-433-5p, hsa-miR-4330,
hsa-miR-4418, hsa-miR-4420, hsa-miR-4421, hsa-miR-4422, hsa-miR-4423-3p, hsa-miR-4423-5p, hsa-miR-4425, hsa-miR-4426, hsa-miR-4427, hsa-miR-4428, hsa-miR-4429, hsa-miR-4430, hsa-miR-4432, hsa-miR-4433a-3p, hsa-miR-4433a-5p, hsa-miR-4433b-3p, hsa-miR-4433b-5p, hsa-miR-4434, hsa-miR-4435, hsa-miR-4436a, hsa-miR-4436b-3p, hsa-miR-4436b-5p, hsa-miR-4438, hsa-miR-4439, hsa-miR-4440,
hsa-miR-4441, hsa-miR-4443, hsa-miR-4444, hsa-miR-4445-3p, hsa-miR-4445-5p, hsa-miR-4446-3p, hsa-miR-4446-5p, hsa-miR-4447, hsa-miR-4448, hsa-miR-4450, hsa-miR-4451, hsa-miR-4452, hsa-miR-4453, hsa-miR-4455, hsa-miR-4456, hsa-miR-4457, hsa-miR-4458, hsa-miR-4460, hsa-miR-4463, hsa-miR-4464, hsa-miR-4465, hsa-miR-4466, hsa-miR-4467, hsa-miR-4468, hsa-miR-4469,
hsa-miR-4471, hsa-miR-4472, hsa-miR-4473, hsa-miR-4474-3p, hsa-miR-4474-5p, hsa-miR-4475, hsa-miR-4476, hsa-miR-4477a, hsa-miR-4477b, hsa-miR-4478, hsa-miR-4479, hsa-miR-448, hsa-miR-4480, hsa-miR-4481, hsa-miR-4482-3p, hsa-miR-4482-5p, hsa-miR-4483, hsa-miR-4484, hsa-miR-4485-5p, hsa-miR-4486, hsa-miR-4487, hsa-miR-4488, hsa-miR-4490, hsa-miR-4491, hsa-miR-4492,
hsa-miR-4493, hsa-miR-4494, hsa-miR-4495, hsa-miR-4496, hsa-miR-4497, hsa-miR-4498, hsa-miR-4499, hsa-miR-449a, hsa-miR-449b-3p, hsa-miR-449b-5p, hsa-miR-449c-3p, hsa-miR-449c-5p, hsa-miR-4500, hsa-miR-4501, hsa-miR-4502, hsa-miR-4503, hsa-miR-4504, hsa-miR-4505, hsa-miR-4506, hsa-miR-4507, hsa-miR-4508, hsa-miR-4509, hsa-miR-450a-1-3p, hsa-miR-450a-2-3p, hsa-miR-450a-5p,
hsa-miR-450b-3p, hsa-miR-450b-5p, hsa-miR-4510, hsa-miR-4511, hsa-miR-4512, hsa-miR-4513, hsa-miR-4514, hsa-miR-4515, hsa-miR-4516, hsa-miR-4517, hsa-miR-4518, hsa-miR-4519, hsa-miR-451a, hsa-miR-451b, hsa-miR-452-3p, hsa-miR-452-5p, hsa-miR-4520-2-3p, hsa-miR-4520-3p, hsa-miR-4520-5p, hsa-miR-4521, hsa-miR-4522, hsa-miR-4524a-3p, hsa-miR-4524a-5p, hsa-miR-4524b-3p, hsa-miR-4524b-5p,
hsa-miR-4525, hsa-miR-4526, hsa-miR-4527, hsa-miR-4528, hsa-miR-4529-3p, hsa-miR-4530, hsa-miR-4531, hsa-miR-4533, hsa-miR-4534, hsa-miR-4535, hsa-miR-4536-3p, hsa-miR-4536-5p, hsa-miR-4537, hsa-miR-4538, hsa-miR-454-3p, hsa-miR-454-5p, hsa-miR-455-3p, hsa-miR-455-5p, hsa-miR-4632-3p, hsa-miR-4632-5p, hsa-miR-4633-3p, hsa-miR-4634, hsa-miR-4635, hsa-miR-4636, hsa-miR-4638-3p,
hsa-miR-4638-5p, hsa-miR-4639-3p, hsa-miR-4639-5p, hsa-miR-4640-3p, hsa-miR-4640-5p, hsa-miR-4641, hsa-miR-4642, hsa-miR-4643, hsa-miR-4644, hsa-miR-4645-3p, hsa-miR-4645-5p, hsa-miR-4646-3p, hsa-miR-4646-5p, hsa-miR-4647, hsa-miR-4648, hsa-miR-4649-3p, hsa-miR-4649-5p, hsa-miR-4650-3p, hsa-miR-4650-5p, hsa-miR-4651, hsa-miR-4652-3p, hsa-miR-4652-5p, hsa-miR-4653-3p, hsa-miR-4653-5p, hsa-miR-4654,
hsa-miR-4655-5p, hsa-miR-4656, hsa-miR-4657, hsa-miR-4658, hsa-miR-4659a-3p, hsa-miR-4659a-5p, hsa-miR-4659b-3p, hsa-miR-4659b-5p, hsa-miR-466, hsa-miR-4660, hsa-miR-4662a-3p, hsa-miR-4662a-5p, hsa-miR-4662b, hsa-miR-4663, hsa-miR-4664-5p, hsa-miR-4665-5p, hsa-miR-4666a-3p, hsa-miR-4666a-5p, hsa-miR-4666b, hsa-miR-4667-3p, hsa-miR-4667-5p, hsa-miR-4668-3p, hsa-miR-4668-5p, hsa-miR-4669, hsa-miR-4670-3p,
hsa-miR-4670-5p, hsa-miR-4671-3p, hsa-miR-4671-5p, hsa-miR-4672, hsa-miR-4673, hsa-miR-4675, hsa-miR-4676-3p, hsa-miR-4676-5p, hsa-miR-4677-3p, hsa-miR-4677-5p, hsa-miR-4678, hsa-miR-4679, hsa-miR-4680-3p, hsa-miR-4680-5p, hsa-miR-4682, hsa-miR-4683, hsa-miR-4684-3p, hsa-miR-4684-5p, hsa-miR-4685-3p, hsa-miR-4685-5p, hsa-miR-4686, hsa-miR-4687-5p, hsa-miR-4688, hsa-miR-4689, hsa-miR-4690-3p,
hsa-miR-4690-5p, hsa-miR-4691-3p, hsa-miR-4691-5p, hsa-miR-4692, hsa-miR-4693-3p, hsa-miR-4693-5p, hsa-miR-4694-3p, hsa-miR-4694-5p, hsa-miR-4695-3p, hsa-miR-4695-5p, hsa-miR-4696, hsa-miR-4697-3p, hsa-miR-4697-5p, hsa-miR-4698, hsa-miR-4699-3p, hsa-miR-4699-5p, hsa-miR-4700-3p, hsa-miR-4700-5p, hsa-miR-4701-3p, hsa-miR-4701-5p, hsa-miR-4703-3p, hsa-miR-4703-5p, hsa-miR-4704-3p, hsa-miR-4705, hsa-miR-4706,
hsa-miR-4707-3p, hsa-miR-4707-5p, hsa-miR-4708-3p, hsa-miR-4708-5p, hsa-miR-4709-3p, hsa-miR-4709-5p, hsa-miR-4710, hsa-miR-4711-3p, hsa-miR-4711-5p, hsa-miR-4712-3p, hsa-miR-4712-5p, hsa-miR-4713-3p, hsa-miR-4713-5p, hsa-miR-4714-3p, hsa-miR-4714-5p, hsa-miR-4715-3p, hsa-miR-4715-5p, hsa-miR-4716-3p, hsa-miR-4716-5p, hsa-miR-4717-3p, hsa-miR-4717-5p, hsa-miR-4718, hsa-miR-4719, hsa-miR-4720-3p, hsa-miR-4720-5p

microRNA set: DNA binding (GO:0003677)
